somatostatin signaling pathway
Macaca mulatta, Gene Ontology annotations

A G protein-coupled receptor signaling pathway initiated by somatostatin binding to a somatostatin receptor (SSTR), and ending with the regulation of a downstream cellular process, e.g. transcription.

Identifier: GO:0038170
Synonyms: somatostatin signalling pathway; somatostatin-activated somatostatin receptor signaling pathway; somatostatin-mediated signaling pathway; somatotrophin release inhibiting factor signaling pathway; SRIF signaling pathway; SST signaling pathway
Parent terms: is a hormone-mediated signaling pathway; is a somatostatin receptor signaling pathway
Aspect: biological process
Evidence codes: IBA biological aspect of ancestor; IEA electronic annotation

Genes annotated directly (1):
- SST (somatostatin): involved in, IBA; IEA

Genes annotated directly: involved in, IEA (5):
SSTR1, SSTR2, SSTR3, SSTR4, SSTR5
